# hypogonadotropic hypogonadism 7 with or without anosmia

Organism: Rattus norvegicus
Source: Rat Genome Database disease ontology annotations
Evidence codes: ISO sequence orthology; ISS sequence or structural similarity

A hypogonadotropic hypogonadism that has material basis in homozygous or compound heterozygous mutation in the GNRHR gene on chromosome 4q13, sometimes in association with mutation in another gene. No patients with anosmia have been reported.

Genes annotated directly (12):
- Ccdc141 (coiled-coil domain containing 141): ISO from CTD; ISO from ClinVar PMID:25741868
- Fgf8 (fibroblast growth factor 8): ISO from CTD; ISO from ClinVar PMID:23533228
- Fgfr1 (Fibroblast growth factor receptor 1): ISO from CTD; ISO from ClinVar PMID:12627230; ISO PMID:16606836; 3 more
- Gnrh1 (gonadotropin releasing hormone 1): ISO from CTD PMID:19535795
- Gnrhr (gonadotropin releasing hormone receptor): ISO from CTD; ISO from OMIM; ISO from ClinVar PMID:10084584; 2 more
- Hs6st1 (heparan sulfate 6-O-sulfotransferase 1): ISO from CTD; ISO from ClinVar PMID:21700882
- Nsmf (NMDA receptor synaptonuclear signaling and neuronal migration factor): ISO from CTD; ISO PMID:17235395
- Polr3b (RNA polymerase III subunit B): ISO from ClinVar PMID:16199547
- Sema3e (semaphorin 3E): ISO from CTD; ISO from ClinVar PMID:25741868
- Sox11 (SRY-box transcription factor 11): ISO from ClinVar PMID:25741868
- Wdr11 (WD repeat domain 11): ISO from CTD; ISO from ClinVar PMID:25741868
- Wfdc17 (WAP four-disulfide core domain 17): ISO from CTD; ISO from ClinVar PMID:11297579

Genes annotated directly: ISO from CTD (16):
Axl Chd7 Dusp6 Fezf1 Fgf17 Flrt3 Kiss1 Kiss1r Prok2 Prokr2 Sema3a Sox10 Spry4 Sra1 Tac3 Tacr3

Identifier: DOID:0090078
Synonyms: GNRHR-related condition; GNRHR-RELATED DISORDERS; HH7; idiopathic hypogonadotropic hypogonadism; IHH; ISOLATED CONGENITAL HYPOGONADOTROPIC HYPOGONADISM
Parent terms: is a autosomal recessive disease; is a hypogonadotropic hypogonadism
